Disease: congenital nystagmus
Species: Rattus norvegicus
Database: Rat Genome Database disease ontology annotations
Description: A pathologic nystagmus, present at birth, characterized by involuntary, rhythmic eye movements; oscillations are usually horizontal in direction.
Identifier: DOID:9649
Synonyms: infantile nystagmus
Parent terms: is a physical disorder; is a Infant, Newborn, Diseases; is a pathologic nystagmus
Child terms with annotated genes: spinocerebellar ataxia 27A (1); congenital nystagmus 1 (1); congenital nystagmus 6 (1); autosomal recessive congenital nystagmus (1); Foveal Hypoplasia (16); Nystagmus 5, Infantile Periodic Alternating (1); Isolated Microphthalmia with Cataract 2 (1); neurodevelopmental disorder with microcephaly, hypotonia, nystagmus, and seizures (1); SPASTIC PARAPLEGIA, INTELLECTUAL DISABILITY, NYSTAGMUS, AND OBESITY (3)
Evidence codes: ISO sequence orthology; ISS sequence or structural similarity

Genes annotated directly (25):
- Afg3l2 (AFG3 like matrix AAA peptidase subunit 2): ISO from ClinVar PMID:25741868
- Ahr (aryl hydrocarbon receptor): ISO from CTD PMID:23301081; ISS from MouseDO
- Atf6 (activating transcription factor 6): ISO from CTD PMID:26029869
- Cacna1a (calcium voltage-gated channel subunit alpha1 A): ISO from ClinVar PMID:10024348
- Cep290 (centrosomal protein 290): ISO from ClinVar PMID:16682970
- Dct (dopachrome tautomerase): ISO from ClinVar PMID:25741868
- Diaph1 (diaphanous-related formin 1): ISO from ClinVar PMID:28492532
- Fmo3 (flavin containing dimethylaniline monoxygenase 3): ISO from ClinVar PMID:35853340
- Lama2 (laminin subunit alpha 2): ISO from ClinVar PMID:25741868
- Mbd5 (methyl-CpG binding domain protein 5): ISO from ClinVar
- Myo7a (myosin VIIA): ISO PMID:21901789
- Oca2 (OCA2 melanosomal transmembrane protein): ISO from ClinVar PMID:23010199
- Opa1 (OPA1, mitochondrial dynamin like GTPase): ISO from ClinVar PMID:17722006
- Pax6 (paired box 6): ISO PMID:15629294
- Ppp2r5c (protein phosphatase 2, regulatory subunit B', gamma): ISO from ClinVar PMID:25741868
- Proc (protein C, inactivator of coagulation factors Va and VIIIa): ISO from ClinVar PMID:24796542
- Robo1 (roundabout guidance receptor 1): ISO from ClinVar PMID:25741868
- Rpe65 (retinoid isomerohydrolase RPE65): ISO from CTD PMID:32971638
- Rtn4ip1 (reticulon 4 interacting protein 1): ISO from ClinVar PMID:25741868
- Slc38a8 (solute carrier family 38, member 8): ISO from ClinVar PMID:25741868
- Slc6a6 (solute carrier family 6 member 6): ISO from ClinVar PMID:25741868
- Smarcb1 (SWI/SNF related BAF chromatin remodeling complex subunit B1): ISO from ClinVar PMID:23906836
- Tulp1 (TUB like protein 1): ISO from ClinVar PMID:25741868
- Tyr (tyrosinase): ISO from ClinVar PMID:10987646
- Unc80 (unc-80 subunit of NALCN channel complex): ISO from ClinVar PMID:28492532

Further genes annotated to more specific terms (18):
Atoh7, Cpsf3, Efl1, Ttn, Ticam1, Nrl, Gpr143, Fgf14, Kidins220, Lrba, Gfap, Bckdk, Opa3, Tyrp1, Six6, Slc45a2, Frmd7, Hps1
